Organism: Mus musculus
Source: CellMarker 2.0
Tissue: Blood
Condition: Ovarian Cancer

Marker genes (6):
- Havcr2 (hepatitis A virus cellular receptor 2): experiment (PMID 32478167)
- Icos (inducible T cell co-stimulator): experiment (PMID 32478167)
- IL-7R: experiment (PMID 32478167)
- Klrg1 (killer cell lectin-like receptor subfamily G, member 1): experiment (PMID 32478167)
- Pdcd1 (programmed cell death 1): reported as PD-1; experiment (PMID 32478167)
- Tnfrsf4 (tumor necrosis factor receptor superfamily, member 4): experiment (PMID 32478167)

Cell type: T cell, Blood, Ovarian Cancer
Cell Ontology: CL:0000084
Papers: Sindbis Virus with Anti-OX40 Overcomes the Immunosuppressive Tumor Microenvironment of Low-Immunogenic Tumors. Molecular therapy oncolytics 2020 (PMID 32478167)
